# learned vocalization behavior or vocal learning

Organism: Rattus norvegicus
Source: Gene Ontology annotations
Aspect: biological process
Evidence codes: IMP mutant phenotype

Vocalisation behavior that is the result of learning, or the process by which new vocalizations are learned.

Genes annotated directly (1):
- Pax6 (paired box 6): involved in, IMP PMID:21203536

Further genes annotated to more specific terms (12):
Nrxn2, Shank3, Cntnap2, Htt, Neurog1, Foxp2, LOC100360522, Tifab, Stra6, Nrxn1, Kiaa0319, Rplp1

Identifier: GO:0098598
Parent terms: is a learning or memory
Child terms with annotated genes: vocal learning (8); learned vocalization behavior (4)
